# meiotic spindle assembly

Organism: Canis lupus familiaris
Source: Gene Ontology annotations
Aspect: biological process
Evidence codes: IEA electronic annotation

The aggregation, arrangement and bonding together of a set of components to form the spindle that contributes to the process of meiosis.

Genes annotated directly (1):
- WASHC5 (WASH complex subunit 5): involved in, IEA

Further genes annotated to more specific terms (4):
- DDB1 (damage specific DNA binding protein 1)
- NDC80 (NDC80 kinetochore complex component)
- DCAF13 (DDB1 and CUL4 associated factor 13)
- PTEN (phosphatase and tensin homolog)

Identifier: GO:0090306
Synonyms: spindle assembly involved in meiosis
Parent terms: is a meiotic spindle organization; is a spindle assembly; part of meiotic chromosome segregation
Child terms with annotated genes: spindle assembly involved in female meiosis (4)
